CtsR iModulon
Staphylococcus aureus USA300, iModulonDB, dataset staph_precise165

Regulator: CtsR
Function: AA/Nucleotide Metabolism
Category: regulatory
Overlap with the known regulon: precision 100%, recall 77%
Method: independent component analysis of an RNA expression compendium
Expression variance explained: 0.41%

Member genes:
- ctsR (USA300HOU_RS02745): transcriptional regulator CtsR [Transcription]
- mcsA (USA300HOU_RS02750): excinuclease ABC subunit B [Function unknown]
- mcsB (USA300HOU_RS02755): protein arginine kinase [Amino acid transport and metabolism]
- clpC (USA300HOU_RS02760): ATP-dependent Clp protease ATP-binding subunit ClpC [Post-translational modification, protein turnover, and chaperones]
- clpB (USA300HOU_RS04835): chaperone protein ClpB [Post-translational modification, protein turnover, and chaperones]
- dnaK (USA300HOU_RS08425): molecular chaperone DnaK [Post-translational modification, protein turnover, and chaperones]
- grpE (USA300HOU_RS08430): nucleotide exchange factor GrpE [Post-translational modification, protein turnover, and chaperones]
- hrcA (USA300HOU_RS08435): HrcA family transcriptional regulator [Transcription]
- groL (USA300HOU_RS10925): molecular chaperone GroEL [Post-translational modification, protein turnover, and chaperones]
- groS (USA300HOU_RS10930): co-chaperone GroES [Post-translational modification, protein turnover, and chaperones]
